Gene group: TSNAXIP1 domain containing
Species: Homo sapiens
Database: HGNC gene groups
Description: References: PMID:36598146.
Identifier: HGNC group 2229

Members (3):
- C6orf118 (chromosome 6 open reading frame 118)
- TSNAXIP1 (translin associated factor X interacting protein 1)
- CLHC1 (clathrin heavy chain linker domain containing 1)
